Organism: Mus musculus
Source: TransmiR v3, ChIP-seq

Level 1: binding at a predicted promoter (73):
mmu-mir-101c, mmu-mir-106b, mmu-mir-1193, mmu-mir-12188, mmu-mir-12191, mmu-mir-12196, mmu-mir-12197, mmu-mir-12206, mmu-mir-138-2, mmu-mir-155, mmu-mir-1932, mmu-mir-1945, mmu-mir-1946b, mmu-mir-1948, mmu-mir-1956, mmu-mir-1970b, mmu-mir-203, mmu-mir-23b, mmu-mir-24-1, mmu-mir-25, mmu-mir-27b, mmu-mir-299b, mmu-mir-3057, mmu-mir-3073a, mmu-mir-3083b,
mmu-mir-3086, mmu-mir-3100, mmu-mir-3968, mmu-mir-494, mmu-mir-495, mmu-mir-5113, mmu-mir-5119, mmu-mir-543, mmu-mir-5627, mmu-mir-6347, mmu-mir-6366, mmu-mir-6386, mmu-mir-6391, mmu-mir-666, mmu-mir-6769b, mmu-mir-679, mmu-mir-688, mmu-mir-6899, mmu-mir-6928, mmu-mir-6930, mmu-mir-695, mmu-mir-6951, mmu-mir-6955, mmu-mir-6959, mmu-mir-6972,
mmu-mir-6974, mmu-mir-6982, mmu-mir-7001, mmu-mir-7021, mmu-mir-7053, mmu-mir-7060, mmu-mir-7065, mmu-mir-7085, mmu-mir-7086, mmu-mir-7087, mmu-mir-7088, mmu-mir-7212, mmu-mir-7220, mmu-mir-7227, mmu-mir-7231, mmu-mir-7651, mmu-mir-7653, mmu-mir-7656, mmu-mir-8100, mmu-mir-8111, mmu-mir-8116, mmu-mir-93, mmu-mir-935

Level 2: binding at a promoter supported by high-throughput data (120):
- mmu-mir-1192
- mmu-mir-146a
- mmu-mir-148b
- mmu-mir-15b
- mmu-mir-16-2
- mmu-mir-1839
- mmu-mir-1843b
- mmu-mir-186
- mmu-mir-191
- mmu-mir-1929
- mmu-mir-1934
- mmu-mir-1950
- mmu-mir-1951
- mmu-mir-1958
- mmu-mir-1960
- mmu-mir-1964
- mmu-mir-1982
- mmu-mir-200a
- mmu-mir-200b
- mmu-mir-207
- mmu-mir-219b
- mmu-mir-21a
- mmu-mir-22
- mmu-mir-26a-2
- mmu-mir-26b
- mmu-mir-29a
- mmu-mir-29b-1
- mmu-mir-3061
- mmu-mir-3064
- mmu-mir-3066
- mmu-mir-3068
- mmu-mir-3069
- mmu-mir-3077
- mmu-mir-3084-1
- mmu-mir-3084-2
- mmu-mir-3091
- mmu-mir-3094
- mmu-mir-30c-1
- mmu-mir-30d
- mmu-mir-30e
- mmu-mir-339
- mmu-mir-3473g
- mmu-mir-3535
- mmu-mir-3569
- mmu-mir-425
- mmu-mir-429
- mmu-mir-5100
- mmu-mir-5103
- mmu-mir-5107
- mmu-mir-5116
- mmu-mir-5121
- mmu-mir-5122
- mmu-mir-5125
- mmu-mir-5133
- mmu-mir-546
- mmu-mir-5619
- mmu-mir-6241
- mmu-mir-6371
- mmu-mir-6418
- mmu-mir-6541
- mmu-mir-664
- mmu-mir-678
- mmu-mir-6897
- mmu-mir-6900
- mmu-mir-6911
- mmu-mir-6912
- mmu-mir-6913
- mmu-mir-6917
- mmu-mir-6921
- mmu-mir-6922
- mmu-mir-6946
- mmu-mir-6947
- mmu-mir-6948
- mmu-mir-6952
- mmu-mir-6954
- mmu-mir-6958
- mmu-mir-6966
- mmu-mir-6967-1
- mmu-mir-6967-2
- mmu-mir-697
- mmu-mir-6975
- mmu-mir-6979
- mmu-mir-6984
- mmu-mir-6987
- mmu-mir-6998
- mmu-mir-7009
- mmu-mir-7016
- mmu-mir-702
- mmu-mir-7024
- mmu-mir-7026
- mmu-mir-7028
- mmu-mir-7037
- mmu-mir-704
- mmu-mir-7042
- mmu-mir-7052
- mmu-mir-7061
- mmu-mir-7067
- mmu-mir-7068
- mmu-mir-7073
- mmu-mir-7075
- mmu-mir-7081
- mmu-mir-7082
- mmu-mir-7115
- mmu-mir-719
- mmu-mir-7225
- mmu-mir-7237
- mmu-mir-7649
- mmu-mir-7663
- mmu-mir-7665
- mmu-mir-7668
- mmu-mir-7669
- mmu-mir-7670
- mmu-mir-7672
- mmu-mir-7674
- mmu-mir-7675
- mmu-mir-7682
- mmu-mir-7a-1
- mmu-mir-8094
- mmu-mir-8098
- mmu-mir-8118

Transcription factor: Aire (autoimmune regulator)
